Disease: sensorineural hearing loss
Species: Xenopus laevis
Database: Alliance of Genome Resources disease annotations
Description: An inner ear disease that is characterized by hearing loss resulting from damage to the cochlea, auditory nerve and/or brainstem.
Identifier: DOID:10003
Synonyms: central hearing loss; cochlear hearing loss; perceptive deafness; perceptive hearing loss; perceptive hearing loss or deafness; sensorineural deafness
Parent terms: is a inner ear disease; is a Hearing Loss
Child terms with annotated genes: Usher syndrome (18); autosomal dominant nonsyndromic deafness (92); autosomal recessive nonsyndromic deafness (130); X-linked nonsyndromic deafness (8); Bart-Pumphrey syndrome (2); Bjornstad syndrome (1); Athabaskan brainstem dysgenesis syndrome (2); Townes-Brocks syndrome (4); autosomal dominant cerebellar ataxia, deafness and narcolepsy (2); cortical deafness (9); EAST syndrome (2); MYH-9 related disease (2); Pendred syndrome (6); Griscelli syndrome (6); hypoparathyroidism-deafness-renal disease syndrome (2); combined pituitary hormone deficiency 3 (2); autosomal recessive distal renal tubular acidosis 3 with or without sensorineural hearing loss (1); autosomal recessive spinocerebellar ataxia 19 (2); Heimler syndrome 1 (2); split hand-foot malformation 1 with sensorineural hearing loss (2); thiamine-responsive megaloblastic anemia syndrome (3); Donnai-Barrow syndrome (1); Bartter disease type 4A (2); Bartter disease type 4b (2); Charcot-Marie-Tooth disease type 1E (2); Charcot-Marie-Tooth disease type 2J (2); Charcot-Marie-Tooth disease X-linked recessive 4 (1); dilated cardiomyopathy 1J (1); Wolfram syndrome 2 (2); uveal coloboma-cleft lip and palate-intellectual disability (2); histiocytosis-lymphadenopathy plus syndrome (2); craniofacial-deafness-hand syndrome (2); Vohwinkel syndrome (2); dominant optic atrophy plus syndrome (2); palmoplantar keratoderma-deafness syndrome (2); corneal dystrophy-perceptive deafness syndrome (2); DOORS syndrome (3); high myopia-sensorineural deafness syndrome (2); Ayme-Gripp syndrome (2); aminoglycoside-induced deafness (1); spondyloepiphyseal dysplasia, sensorineural hearing loss, intellectual developmental disorder, and Leber congenital amaurosis (1); Johanson-Blizzard syndrome (1)
Evidence codes: IEA electronic annotation

Associated genes (113):
- f2.S (coagulation factor II, thrombin S homeolog): implicated via orthology, IEA based on F2 (Hsa)
- gata3.S (GATA binding protein 3 S homeolog): implicated via orthology, IEA based on GATA3 (Hsa)
- nos3.L (nitric oxide synthase 3 L homeolog): implicated via orthology, IEA based on NOS3 (Hsa)
- il6.S (interleukin 6 S homeolog): marker via orthology, IEA based on IL6 (Hsa) | implicated via orthology, IEA based on IL6 (Hsa)
- hspa1l.S (heat shock protein family A (Hsp70) member 1 like S homeolog): implicated via orthology, IEA based on HSPA1L (Hsa)
- il4r.L (interleukin 4 receptor L homeolog): implicated via orthology, IEA based on IL4R (Hsa)
- gjb3.L (gap junction protein beta 3 L homeolog): implicated via orthology, IEA based on GJB3 (Hsa)
- atp1a3.S (ATPase, Na+/K+ transporting, alpha 3 polypeptide S homeolog): implicated via orthology, IEA based on ATP1A3 (Hsa)
- tmtc2.S (transmembrane and tetratricopeptide repeat containing 2 S homeolog): implicated via orthology, IEA based on TMTC2 (Hsa)
- ifng.S (interferon gamma S homeolog): implicated via orthology, IEA based on IFNG (Hsa)
- slc12a2.S (solute carrier family 12 member 2 S homeolog): implicated via orthology, IEA based on SLC12A2 (Hsa)
- tecta.S (tectorin alpha gene 1 S homeolog): implicated via orthology, IEA based on TECTA (Hsa)
- proc.L (protein C, inactivator of coagulation factors Va and VIIIa L homeolog): implicated via orthology, IEA based on PROC (Hsa)
- bsnd.L (barttin CLCNK-type chloride channel accessory beta subunit L homeolog): implicated via orthology, IEA based on BSND (Hsa)
- sod2.L (superoxide dismutase 2 L homeolog): implicated via orthology, IEA based on SOD2 (Hsa)
- whrn.S (whirlin S homeolog): implicated via orthology, IEA based on WHRN (Hsa)
- tbx1.L (T-box 1 L homeolog): implicated via orthology, IEA based on TBX1 (Hsa)
- itga2.L (integrin subunit alpha 2 L homeolog): implicated via orthology, IEA based on ITGA2 (Hsa)
- ggps1.S (geranylgeranyl diphosphate synthase 1 S homeolog): implicated via orthology, IEA based on GGPS1 (Hsa)
- bsnd.S (barttin CLCNK-type chloride channel accessory beta subunit S homeolog): implicated via orthology, IEA based on BSND (Hsa)
- hspa1a.S (heat shock protein family A (Hsp70) member 1A S homeolog): implicated via orthology, IEA based on HSPA1A (Hsa)
- tbc1d24.2.L (TBC1 domain family, member 24, gene 2 L homeolog): implicated via orthology, IEA based on TBC1D24 (Hsa)
- whrn.L (whirlin L homeolog): implicated via orthology, IEA based on WHRN (Hsa)
- tmtc2.L (transmembrane and tetratricopeptide repeat containing 2 L homeolog): implicated via orthology, IEA based on TMTC2 (Hsa)
- lta.L (lymphotoxin alpha L homeolog): implicated via orthology, IEA based on LTA (Hsa)
- fgf3.L (fibroblast growth factor 3 L homeolog): implicated via orthology, IEA based on FGF3 (Hsa)
- mtr.L (5-methyltetrahydrofolate-homocysteine methyltransferase L homeolog): implicated via orthology, IEA based on MTR (Hsa)
- gjb2.S (gap junction protein beta 2 S homeolog): implicated via orthology, IEA based on GJB2 (Hsa)
- gata3.L (GATA binding protein 3 L homeolog): implicated via orthology, IEA based on GATA3 (Hsa)
- pnpt1.S (polyribonucleotide nucleotidyltransferase 1 S homeolog): implicated via orthology, IEA based on PNPT1 (Hsa)
- mmp1.S (matrix metallopeptidase 1 S homeolog): implicated via orthology, IEA based on MMP1 (Hsa)
- tbx1.S (T-box 1 S homeolog): implicated via orthology, IEA based on TBX1 (Hsa)
- naa80.L (N(alpha)-acetyltransferase 80, NatH catalytic subunit L homeolog): implicated via orthology, IEA based on NAA80 (Hsa)
- tnf.S (tumor necrosis factor S homeolog): implicated via orthology, IEA based on TNF (Hsa)
- gsdme.L (gasdermin E L homeolog): implicated via orthology, IEA based on GSDME (Hsa)
- pon2.L (paraoxonase 2 L homeolog): implicated via orthology, IEA based on PON2 (Hsa)
- kcnq4.S (potassium channel, voltage gated KQT-like subfamily Q, member 4 S homeolog): implicated via orthology, IEA based on KCNQ4 (Hsa)
- gpx3.L (glutathione peroxidase 3 L homeolog): implicated via orthology, IEA based on GPX3 (Hsa)
- tmc1.L (transmembrane channel like 1 L homeolog): implicated via orthology, IEA based on TMC1 (Hsa)
- apoe.L (apolipoprotein E L homeolog): implicated via orthology, IEA based on APOE (Hsa)
- gjb2.L (gap junction protein beta 2 L homeolog): implicated via orthology, IEA based on GJB2 (Hsa)
- vps33b.L (vacuolar protein sorting 33 homolog B L homeolog): implicated via orthology, IEA based on VPS33B (Hsa)
- tmprss3.L (transmembrane serine protease 3 L homeolog): implicated via orthology, IEA based on TMPRSS3 (Hsa)
- igf1.L (insulin like growth factor 1 L homeolog): marker via orthology, IEA based on IGF1 (Hsa)
- slc26a5.L (solute carrier family 26 member 5 L homeolog): implicated via orthology, IEA based on SLC26A5 (Hsa)
- f2.L (coagulation factor II, thrombin L homeolog): implicated via orthology, IEA based on F2 (Hsa)
- mthfr.L (methylenetetrahydrofolate reductase (NAD(P)H) L homeolog): implicated via orthology, IEA based on MTHFR (Hsa)
- cat.2.L (catalase, gene 2 L homeolog): marker via orthology, IEA based on CAT (Hsa) | implicated via orthology, IEA based on CAT (Hsa)
- edn1.S (endothelin 1 S homeolog): implicated via orthology, IEA based on EDN1 (Hsa)
- tecta.L (tectorin alpha gene 1 L homeolog): implicated via orthology, IEA based on TECTA (Hsa)
- pon2.S (paraoxonase 2 S homeolog): implicated via orthology, IEA based on PON2 (Hsa)
- wfs1.S (Wolfram syndrome 1 (wolframin) S homeolog): implicated via orthology, IEA based on WFS1 (Hsa)
- gstt1.L (glutathione S-transferase theta 1 L homeolog): implicated via orthology, IEA based on GSTT1 (Hsa)
- strc.L (stereocilin L homeolog): implicated via orthology, IEA based on STRC (Hsa)
- tmie.L (transmembrane inner ear L homeolog): implicated via orthology, IEA based on TMIE (Hsa)
- kcnq4.L (potassium channel, voltage gated KQT-like subfamily Q, member 4 L homeolog): implicated via orthology, IEA based on KCNQ4 (Hsa)
- cat.2.S (catalase, gene 2 S homeolog): marker via orthology, IEA based on CAT (Hsa) | implicated via orthology, IEA based on CAT (Hsa)
- gpsm2.L (G-protein signaling modulator 2 L homeolog): implicated via orthology, IEA based on GPSM2 (Hsa)
- bcap31.L (B cell receptor associated protein 31 L homeolog): implicated via orthology, IEA based on BCAP31 (Hsa)
- mbl2.L (mannose binding lectin 2 L homeolog): implicated via orthology, IEA based on MBL2 (Hsa)
- iars2.L (isoleucyl-tRNA synthetase 2, mitochondrial L homeolog): implicated via orthology, IEA based on IARS2 (Hsa)
- ngf.S (nerve growth factor S homeolog): marker via orthology, IEA based on NGF (Hsa)
- lta.S (lymphotoxin alpha S homeolog): implicated via orthology, IEA based on LTA (Hsa)
- ggps1.L (geranylgeranyl diphosphate synthase 1 L homeolog): implicated via orthology, IEA based on GGPS1 (Hsa)
- myo6.L (myosin VI L homeolog): implicated via orthology, IEA based on MYO6 (Hsa)
- gja1.L (gap junction protein alpha 1 L homeolog): implicated via orthology, IEA based on GJA1 (Hsa)
- gjb3.S (gap junction protein beta 3 S homeolog): implicated via orthology, IEA based on GJB3 (Hsa)
- gstm1.S (glutathione S-transferase mu 1 S homeolog): implicated via orthology, IEA based on GSTM1 (Hsa)
- ogg1.L (8-oxoguanine DNA glycosylase L homeolog): implicated via orthology, IEA based on OGG1 (Hsa)
- gpx3.S (glutathione peroxidase 3 S homeolog): implicated via orthology, IEA based on GPX3 (Hsa)
- ngf.L (nerve growth factor L homeolog): marker via orthology, IEA based on NGF (Hsa)
- ifng.L (interferon gamma L homeolog): implicated via orthology, IEA based on IFNG (Hsa)
- mmp1.L (matrix metallopeptidase 1 L homeolog): implicated via orthology, IEA based on MMP1 (Hsa)
- slc26a5.S (solute carrier family 26 member 5 S homeolog): implicated via orthology, IEA based on SLC26A5 (Hsa)
- gpsm2.S (G-protein signaling modulator 2 S homeolog): implicated via orthology, IEA based on GPSM2 (Hsa)
- proc.S (protein C, inactivator of coagulation factors Va and VIIIa S homeolog): implicated via orthology, IEA based on PROC (Hsa)
- cdh23.S (cadherin-related 23 S homeolog): implicated via orthology, IEA based on CDH23 (Hsa)
- cat.3.S (catalase, gene 3 S homeolog): implicated via orthology, IEA based on CAT (Hsa) | marker via orthology, IEA based on CAT (Hsa)
- myo6.S (myosin VI S homeolog): implicated via orthology, IEA based on MYO6 (Hsa)
- diaph1.S (diaphanous related formin 1 S homeolog): implicated via orthology, IEA based on DIAPH1 (Hsa)
- cdh23.L (cadherin-related 23 L homeolog): implicated via orthology, IEA based on CDH23 (Hsa)
- myo1a.L (myosin IA L homeolog): implicated via orthology, IEA based on MYO1A (Hsa)
- cat.L (catalase, gene 1 L homeolog): implicated via orthology, IEA based on CAT (Hsa) | marker via orthology, IEA based on CAT (Hsa)
- bcap31.S (B cell receptor associated protein 31 S homeolog): implicated via orthology, IEA based on BCAP31 (Hsa)
- wfs1.L (Wolfram syndrome 1 (wolframin) L homeolog): implicated via orthology, IEA based on WFS1 (Hsa)
- apoe.S (apolipoprotein E S homeolog): implicated via orthology, IEA based on APOE (Hsa)
- rrm2b.S (ribonucleotide reductase M2 B (TP53 inducible) S homeolog): implicated via orthology, IEA based on RRM2B (Hsa)
- edn1.L (endothelin 1 L homeolog): implicated via orthology, IEA based on EDN1 (Hsa)
- mthfr.S (methylenetetrahydrofolate reductase (NAD(P)H) S homeolog): implicated via orthology, IEA based on MTHFR (Hsa)
- diaph1.L (diaphanous related formin 1 L homeolog): implicated via orthology, IEA based on DIAPH1 (Hsa)
- myh9.L (myosin heavy chain 9 L homeolog): implicated via orthology, IEA based on MYH9 (Hsa)
- myo1a.S (myosin IA S homeolog): implicated via orthology, IEA based on MYO1A (Hsa)
- sod2.S (superoxide dismutase 2 S homeolog): implicated via orthology, IEA based on SOD2 (Hsa)
- tbc1d24.L (TBC1 domain family member 24 L homeolog): implicated via orthology, IEA based on TBC1D24 (Hsa)
- f5.L (coagulation factor V (proaccelerin, labile factor) L homeolog): implicated via orthology, IEA based on F5 (Hsa)
- sod1.L (superoxide dismutase 1 L homeolog): implicated via orthology, IEA based on SOD1 (Hsa)
- eya4.L (EYA transcriptional coactivator and phosphatase 4 L homeolog): implicated via orthology, IEA based on EYA4 (Hsa)
- serpine1.L (serpin peptidase inhibitor, clade E (nexin, plasminogen activator inhibitor type 1), member 1 L homeolog): implicated via orthology, IEA based on SERPINE1 (Hsa)
- myo7a.L (myosin 7a L homeolog): implicated via orthology, IEA based on MYO7A (Hsa)
- atp1a3.L (ATPase, Na+/K+ transporting, alpha 3 polypeptide L homeolog): implicated via orthology, IEA based on ATP1A3 (Hsa)
- myh9.S (myosin heavy chain 9 S homeolog): implicated via orthology, IEA based on MYH9 (Hsa)
- igf1.S (insulin like growth factor 1 S homeolog): marker via orthology, IEA based on IGF1 (Hsa)
- tnf.L (tumor necrosis factor L homeolog): implicated via orthology, IEA based on TNF (Hsa)
- tbc1d24.2.S (TBC1 domain family, member 24, gene 2 S homeolog): implicated via orthology, IEA based on TBC1D24 (Hsa)
- serpine1.S (serpin peptidase inhibitor, clade E (nexin, plasminogen activator inhibitor type 1), member 1 S homeolog): implicated via orthology, IEA based on SERPINE1 (Hsa)
- il4r.S (interleukin 4 receptor S homeolog): implicated via orthology, IEA based on IL4R (Hsa)
- cat.3.L (catalase, gene 3 L homeolog): implicated via orthology, IEA based on CAT (Hsa) | marker via orthology, IEA based on CAT (Hsa)
- hspa1a.L (heat shock protein family A (Hsp70) member 1A L homeolog): implicated via orthology, IEA based on HSPA1A (Hsa)
- il6.L (interleukin 6 L homeolog): implicated via orthology, IEA based on IL6 (Hsa) | marker via orthology, IEA based on IL6 (Hsa)
- slc12a2.L (solute carrier family 12 member 2 L homeolog): implicated via orthology, IEA based on SLC12A2 (Hsa)
- fgf3.S (fibroblast growth factor 3 S homeolog): implicated via orthology, IEA based on FGF3 (Hsa)
- sod1.S (superoxide dismutase 1 S homeolog): implicated via orthology, IEA based on SOD1 (Hsa)
- gja1.S (gap junction protein alpha 1 S homeolog): implicated via orthology, IEA based on GJA1 (Hsa)

Further genes annotated to more specific terms (234):
pls1.L, slitrk6.L, nars2.L, pex1.L, slc29a3.L, tprn.L, adcy1.S, pcdh15.L, ubr1.L, foxi1.L, cd164.L, osbpl2.S, triobp.S, cldn14.L, mcm2.S, slitrk6.S, adgrv1.L, ush1g.L, cldn14.S, slc26a4.S, wbp2.S, ror1.L, kcnj10.L, pex1.S, diablo.S,
yap1.L, dnmt1.S, rab27a.S, smpx.L, slc26a4.3.L, pou3f4.S, p2rx2.L, cdc14a.L, rest.S, tnc.S, greb1l.L, homer2.L, grhl2.S, opa1.L, kars1.L, lhx3.S, otoa.L, dmxl2.L, espn.S, lhx3.L, diaph3.L, atp11a.S, fdxr.L, pou3f4.L, greb1l.S,
adcy1.L, hgf.S, pls1.S, ptprq.L, thoc1.L, six1.L, atoh1.S, crym.S, tmem132e.S, bdp1.S, col4a6.L, pou4f3.S, maf.S, slc26a4.2.S, loxhd1.L, dmxl2.S, dlx5.L, dnmt1.L, lrp2.L, tprn.S, slc19a3.2.L, slc44a4.S, timm8a.L, slc19a2.L, slc9a1.S,
clic5.S, slc26a4.2.L, ildr1.L, rest.L, gpr156.S, grxcr2.L, bcs1l.L, sall1.S, grap.L, myo5a.L, ptprq.S, tmem132e.L, opa1.S, grhl2.L, pdzd7.L, lmx1a.L, nars2.S, spns2.S, mpzl2.L, pax3.S, slc26a4.3.S, mcm2.L, s1pr2.S, cisd2.S, otogl.L,
pmp22.L, afg2b.L, usp48.L, gas2.S, gab1.S, trrap.L, gas2.L, loxhd1.S, cib2.L, crym.L, map1b.S, cisd2.L, actg1.S, atp11a.L, minar2.L, triobp.L, grxcr2.S, atoh1.L, kcnj10.S, eps8l2.S, tnc.L, lmx1a.S, pax3.L, diablo.L, marveld2.L,
coch.S, gipc3.S, ror1.S, mlph.L, pcdh15.S, ccdc50.L, gipc3.L, pi4kb.S, ripor2.L, pkhd1l1.L, clrn1.S, kars1.S, dlx5.S, otof.S, six1.S, arsg.L, ripor2.S, bdp1.L, hoxa1.L, ush1c.S, esrp1.L, grxcr1.S, dcdc2.L, clcnkb.L, slc4a11.S,
clcnkb.S, tspear.S, trrap.S, maf.L, eps8.L, map1b.L, col4a6.S, ush1g.S, ildr1.S, espn.L, esrp1.S, met.L, ppip5k2.L, myo3a.L, pde1c.L, wbp2.L, cib2.S, slc26a4.L, slc44a4.L, mpz.S, spns2.L, kitlg.L, atp6v0a4.L, clic5.L, clrn2.L,
pou4f3.L, slc29a3.S, rdx.S, dcdc2.S, yap1.S, sall1.L, mlph.S, minar2.S, eps8.S, esrrb.L, p2rx2.S, abcc1.L, hgf.L, gab1.L, slc19a2.S, serpinb6.L, clrn2.S, tmtc4.L, dact1.L, rdx.L, kitlg.S, pi4kb.L, nmnat1.L, clrn1.L, smpx.S,
cdc14a.S, foxi1.S, slc9a1.L, slc17a8.S, fdxr.S, trmu.L, pjvk.L, tmem43.L, slc4a11.L, elmod3.S, osbpl2.L, pmp22.S, otof.L, tspear.L, ush1c.L, grxcr1.L, homer2.S, actg1.L, eps8l2.L, met.S, ccdc50.S, myo5a.S, hoxa1.S, aifm1.L, coch.L,
prps1.L, rab27a.L, dact1.S, s1pr2.L, lhfpl5.L, grap.S, slc17a8.L, mpz.L, pjvk.S
